# cullin family protein binding

Organism: Candida dubliniensis CD36
Source: Gene Ontology annotations
Aspect: molecular function
Evidence codes: IEA electronic annotation

Binding to a member of the cullin family, hydrophobic proteins that act as scaffolds for ubiquitin ligases (E3).

Genes annotated directly (1):
- CD36_35415 (anaphase promoting complex subunit 11): enables, IEA

Identifier: GO:0097602
Parent terms: is a protein binding
